Glycogenosis, Type VII. Tarui Disease
Mus musculus, SMPDB, Enrichment Map gene sets

Identifier: SMP0120815
Note: members projected from human orthologs

Genes (10):
Aldoa, Eno1b, G6pc1, Galm, Gpi1, Hk2, Pfkm, Pgam2, Pklr, Tpi1
